Cystathionine beta-synthase (CBS)
Therapeutic Target Database, clinical trial target

Gene: CBS
Synonyms: Serine sulfhydrase; Beta-thionase
Class: Alpha-carbonic anhydrase
EC number: EC 4.2.1.22
Function: Hydro-lyase catalyzing the first step of the transsulfuration pathway, where the hydroxyl group of L-serine is displaced by L-homocysteine in a beta-replacement reaction to form L-cystathionine, the precursor of L-cysteine. This catabolic route allows the elimination of L-methionine and the toxic metabolite L-homocysteine. Also involved in the production of hydrogen sulfide, a gasotransmitter with signaling and cytoprotective effects on neurons.

Drugs by highest clinical status
Phase 1/2: OT-58
Investigative: aminooxyacetic acid (inhibitor); Heme (inhibitor)
